Organism: Homo sapiens
Source: ChEA3 tissue library, retina
Content: genes co-expressed with the factor in samples of this tissue

Co-expressed genes (299):
RSBN1 MICU3 PPIG LCA5 ANKRD46 ZNF197 TXNDC16 HFM1 KIAA0232 ELF2 TOP2B RUFY3 GKAP1 SENP6 AGGF1 RP11-213G2.3 RNF146 SRPK2 SERINC1 BIVM-ERCC5 YTHDC1 PNPLA8 FBXL5 PDIK1L EPB41L5
RSBN1L DOP1A RAB28 PRKACB CCDC191 GPBP1 AZIN1 AGO4 AKAP7 ZNF502 EPM2AIP1 PCMTD1 ZNF518A PRKRA HCFC2 PJA2 FBXO3 KBTBD3 MTURN ZDHHC17 REV1 ZMYM5 TSLIG2 MATR3 C1QTNF3-AMACR
ZMYND11 AASDH NR1D2 FAM184A IFT74 CARF KLHDC1 ACVR2A PPM1A AFTPH MFSD8 ARMC2 C9orf72 TTC32 METTL14 ATXN7L3B PTAR1 CEP290 ZBTB34 ZNF12 USP47 UBL3 ZBTB44 KDM5B ZNF514
USPL1 CEP70 KIF3A NAB1 CRBN ID4 SAXO6 LZTFL1 MATCAP2 SP4 CASD1 CADM1 PPM1L RNF19A ZNF510 MAP4K3 ICA1L REPS1 BBIP1 CLASP2 SLU7 GDAP1 EPM2A FAM8A1 GNPDA2
SCRN3 DDX6 ZRANB1 SAMTOR PCM1 LAMTOR3 SCARB2 THAP9 OGA TTLL7 TRIM36 BTAF1 RLF CNOT7 JMY AKT3 EPHA3 PIK3CA RABGAP1 ZBTB6 KAT2B ZNF214 KIDINS220 CILK1 AMY2B
CCDC181 ARHGAP12 TMF1 PEX1 ARB2A SBF2 ZSCAN26 ZBED8 PPFIA2 HELQ PRKAR2B TTC33 ZNF10 BTBD8 GOLGB1 PDCL PIKFYVE OLFM3 SSX2IP CADM2 KMT5B FSD1L IFT88 MIER3 SWT1
EIF4A2 MINDY3 PHF3 UBR3 UFL1 MARK1 CEP44 MARCHF1 IGSF11 CCSAP TRIM23 ARL6 CEP15 TRPC1 TBCEL SCAF8 TRIM2 EML5 SYT9 ZNF654 OSGEPL1 EML1 ZHX1 GTF2IRD2B BMAL1
NT5C2 COX20 TRIB2 SEC62 ARID4B ZFP37 IKZF5 DNM1L DPY19L2 KIFAP3 HSF2 NAPEPLD VPS36 FAM171B MAGI3 NKAPD1 FIP1L1 TRAPPC13 MAPK8 PFKM KLHL24 RAB11FIP2 CWF19L2 RPS27P25 GRIA4
H2AZ2 NEK4 C2CD5 ABHD17B NRCAM SLC25A12 TBC1D12 AUH KMT2E SEPTIN7 EPC2 B3GALT2 GXYLT1P6 SEC24B MAP3K4 TMCC1 TBC1D19 LRRC49 SNHG33 AC026348.1 HEATR5B DENND5B RHOT1 SMARCA5 ZDHHC21
HACE1 NUCKS1 SF3B1 ARMC8 PTPN13 UFSP2 GPM6A LSM11 CFAP91 COA5 KDM3B SSBP2 VAMP4 ZDHHC13 RGS16 TRAK1 SLC30A9 R3HCC1L KBTBD2 MACO1 CNOT6L KIF21A RNF144A TADA1 PAN3
P2RY1 CH17-472G23.4 SLAIN1 FBXO21 CAPN7 PGGT1B CDK13 FZD3 ZNF518B DPY19L2P4 CDC37L1 RANBP6 MTMR9 ZNF721 SYT11 ZFAND4 FBXL3 GPM6B STXBP5L ACBD5 DYRK2 CASP8AP2 DCAF17 ANKRD26 MSANTD4
DYNC1LI1 PRIMPOL SMIM13 BMI1 IPMK MRPL50 MYNN INPP5F RHOBTB1 ZNF189 TTBK2 FSTL5 DZIP3 ZDBF2 FIGLA RNF170 DCLK1 ZMYM2 KLHL28 EPB41 RNF38 DNAJB14 MINDY2 WDR47

Transcription factor: ZNF25 (zinc finger protein 25)
